# membrane fission

Organism: Gallus gallus
Source: Gene Ontology annotations
Aspect: biological process
Evidence codes: IBA biological aspect of ancestor; IEA electronic annotation; ISS sequence or structural similarity

A process that is carried out at the cellular level which results in the separation of a single continuous membrane into two membranes.

Genes annotated directly (6):
- VPS4A (vacuolar protein sorting 4 homolog A): involved in, IEA
- SPAST (spastin): involved in, ISS; IEA
- CHMP3 (charged multivesicular body protein 3): involved in, IEA
- TMCC1 (transmembrane and coiled-coil domain family 1): involved in, IBA; IEA
- CHMP2A (charged multivesicular body protein 2A): involved in, IEA
- CHMP4B (charged multivesicular body protein 4B): involved in, ISS

Further genes annotated to more specific terms (3):
- SLC25A46 (solute carrier family 25 member 46)
- DNM1 (dynamin 1)
- DNM1L (dynamin 1 like)

Identifier: GO:0090148
Synonyms: membrane scission
Parent terms: is a membrane organization
Child terms with annotated genes: mitochondrial membrane fission (2); vesicle scission (1)
